GO term: clathrin binding
Species: Nakaseomyces glabratus CBS 138
Database: Gene Ontology annotations
Description: Binding to a clathrin heavy or light chain, the main components of the coat of coated vesicles and coated pits, and which also occurs in synaptic vesicles.
Identifier: GO:0030276
Parent terms: is a protein binding
Child terms with annotated genes: clathrin light chain binding (1)
Aspect: molecular function
Evidence codes: IEA electronic annotation

Genes annotated directly (3):
- CAGL0F08063g: enables, IEA
- CAGL0G04103g: enables, IEA
- SLA2 (Sla2p): enables, IEA

Further genes annotated to more specific terms (1):
- CAGL0A03718g
